Organism: Macaca mulatta
Source: Gene Ontology annotations
Aspect: biological process
Evidence codes: IEA electronic annotation

Genes annotated directly (2):
- NOP53 (NOP53 ribosome biogenesis factor): involved in, IEA
- VCP (valosin containing protein): involved in, IEA

GO term: positive regulation of protein K63-linked deubiquitination
Any process that activates or increases the frequency, rate or extent of protein K63-linked deubiquitination.
Identifier: GO:1903006
Synonyms: up regulation of protein K63-linked deubiquitination; up-regulation of protein K63-linked deubiquitination; upregulation of protein K63-linked deubiquitination
Parent terms: is a positive regulation of protein deubiquitination; is a regulation of protein K63-linked deubiquitination
Regulates: positively regulates protein K63-linked deubiquitination
